ANKS6
Homo sapiens, miEAA, miRTarBase mature

microRNAs (11):
- hsa-miR-4801
- hsa-miR-1304-5p
- hsa-miR-3928-3p
- hsa-miR-6858-5p
- hsa-miR-3938
- hsa-miR-1224-5p
- hsa-miR-4689
- hsa-miR-8055
- hsa-miR-124-3p
- hsa-miR-3915
- hsa-miR-4731-3p
